# intracellular mRNA localization

Organism: Arabidopsis thaliana
Source: Gene Ontology annotations
Aspect: biological process
Evidence codes: IBA biological aspect of ancestor

Any process in which mRNA is transported to, or maintained in, a specific location within the cell.

Genes annotated directly (1):
- AT2G25910 (3'-5' exonuclease domain-containing protein / K homology domain-containing protein / KH domain-containing protein): involved in, IBA

Identifier: GO:0008298
Synonyms: establishment and maintenance of intracellular RNA localization; intracellular mRNA localisation; mRNA localization, intracellular
Parent terms: is a RNA localization
